# cellular response to electrical stimulus

Organism: Candida albicans SC5314
Source: Gene Ontology annotations
Aspect: biological process
Evidence codes: IMP mutant phenotype

Any process that results in a change in state or activity of a cell (in terms of movement, secretion, enzyme production, gene expression, etc.) as a result of an electrical stimulus.

Genes annotated directly (2):
- BUD2 (Bud2p): acts upstream of or within, IMP PMID:18281602
- RSR1 (Ras family GTPase): acts upstream of or within, IMP PMID:18281602

Identifier: GO:0071257
Parent terms: is a response to electrical stimulus; is a cellular response to abiotic stimulus
